synaptonemal complex organization
Homo sapiens, Harmonizome dataset GO Biological Process Annotations 2025

A process that is carried out at the cellular level which results in the assembly, arrangement of constituent parts, or disassembly of a synaptonemal complex. A synaptonemal complex is a proteinaceous scaffold formed between homologous chromosomes during meiosis. (Gene Ontology, GO_0070193)

Link: http://amigo.geneontology.org/amigo/term/GO:0070193
Set type: biological process
Association: gene-biological process associations from curated gene annotations
Measurement: association by literature curation

Genes (15):
- TEX15 (testis expressed 15, meiosis and synapsis associated)
- SYCE1 (synaptonemal complex central element protein 1)
- SYCP2 (synaptonemal complex protein 2)
- SHOC1 (shortage in chiasmata 1)
- P3H4 (prolyl 3-hydroxylase family member 4 (inactive))
- TEX11 (testis expressed 11)
- SYCP1 (synaptonemal complex protein 1)
- HORMAD1 (HORMA domain containing 1)
- TEX12 (testis expressed 12)
- SYCE3 (synaptonemal complex central element protein 3)
- BAG6 (BAG cochaperone 6)
- SYCE2 (synaptonemal complex central element protein 2)
- STAG3 (STAG3 cohesin complex component)
- C1orf146 (chromosome 1 open reading frame 146)
- TRIP13 (thyroid hormone receptor interactor 13)
